# Cdc73/Paf1 complex

Organism: Caenorhabditis elegans
Source: Gene Ontology annotations
Aspect: cellular component
Evidence codes: IBA biological aspect of ancestor; IEA electronic annotation; ISS sequence or structural similarity; NAS non-traceable author statement

A multiprotein complex that associates with RNA polymerase II and general RNA polymerase II transcription factor complexes and may be involved in both transcriptional initiation and elongation. In Saccharomyces the complex contains Paf1p, Cdc73p, Ctr9p, Rtf1p, and Leo1p.

Genes annotated directly (6):
- leo-1 (RNA polymerase-associated protein LEO1): part of, NAS PMID:24721716; IEA; IBA
- cdc-73 (Cell division cycle protein 73): part of, NAS PMID:24721716; IEA; IBA
- ctr-9 (RNA polymerase-associated protein CTR9): part of, NAS PMID:24721716; IBA
- F02E9.10 (WD_REPEATS_REGION domain-containing protein): part of, IBA
- rtfo-1 (RNA polymerase-associated protein RTF1 homolog): part of, NAS PMID:24721716; IBA
- pafo-1 (RNA polymerase II-associated factor 1 homolog): part of, NAS PMID:24721716; IEA; ISS; IBA

Identifier: GO:0016593
Synonyms: Paf1 complex; Paf1p complex
Parent terms: is a transcription elongation factor complex; part of RNA polymerase II, holoenzyme
